heme A biosynthetic process
Aspergillus nidulans FGSC A4, Gene Ontology annotations

The chemical reactions and pathways resulting in the formation of heme A, a derivative of heme found in cytochrome aa3.

Identifier: GO:0006784
Synonyms: haem A biosynthesis; haem A biosynthetic process; heme A anabolism; heme A biosynthesis; heme A formation; heme A synthesis
Parent terms: is a heme biosynthetic process
Aspect: biological process
Evidence codes: IBA biological aspect of ancestor; IEA electronic annotation

Genes annotated directly (2):
- cox10 (protoheme IX farnesyltransferase): involved in, IBA; IEA
- cox15 (cytochrome c oxidase assembly protein cox15): involved in, IBA; IEA
